Organism: Gallus gallus
Source: Gene Ontology annotations
Aspect: biological process
Evidence codes: IEA electronic annotation

Genes annotated directly: involved in, IEA (5):
LAMA1, LAMB1, LRP4, MESDC2, MUSK

GO term: positive regulation of skeletal muscle acetylcholine-gated channel clustering
Any process that activates or increases the frequency, rate or extent of skeletal muscle acetylcholine-gated channel clustering.
Identifier: GO:1904395
Synonyms: positive regulation of skeletal muscle AChR clustering; positive regulation of skeletal muscle nicotinic acetylcholine receptor clustering; up regulation of skeletal muscle acetylcholine-gated channel clustering; up regulation of skeletal muscle AChR clustering; up regulation of skeletal muscle nicotinic acetylcholine receptor clustering; up-regulation of skeletal muscle acetylcholine-gated channel clustering
Parent terms: is a positive regulation of receptor clustering; is a regulation of skeletal muscle acetylcholine-gated channel clustering
Regulates: positively regulates skeletal muscle acetylcholine-gated channel clustering
